# dilated cardiomyopathy 1V

Organism: Xenopus tropicalis
Source: Alliance of Genome Resources disease annotations
Evidence codes: IEA electronic annotation

A dilated cardiomyopathy that has material basis in mutation in the PSEN2 gene on chromosome 1q31-q42.

Associated genes (1):
- psen2 (presenilin 2): implicated via orthology, IEA based on PSEN2 (Hsa)

Identifier: DOID:0110427
Synonyms: CMD1V
Parent terms: is a autosomal dominant disease; is a dilated cardiomyopathy
